Organism: Homo sapiens
Source: Alliance of Genome Resources disease annotations
Evidence codes: IEP expression pattern

Associated genes (1):
- SMARCB1 (SWI/SNF related BAF chromatin remodeling complex subunit B1): marker, IEP PMID:30120966

Disease: sinonasal undifferentiated carcinoma
A nasal cavity carcinoma that arises from the sinonasal tract and that is characterized by the presence of small to medium size malignant cells.
Identifier: DOID:0080799
Parent terms: is a paranasal sinus cancer; is a nasal cavity carcinoma
